protein-RNA adaptor activity
Macaca mulatta, Gene Ontology annotations

The binding activity of a protein that brings together another protein and an RNA, permitting those molecules to function in a coordinated way.

Identifier: GO:0140517
Parent terms: is a protein-macromolecule adaptor activity
Child terms with annotated genes: C5-methylcytidine-containing RNA reader activity (2); internal N(7)-methylguanine-containing RNA reader activity (1); protein-RNA sequence-specific adaptor activity (6); protein-tRNA adaptor activity (1); N6-methyladenosine-containing RNA reader activity (12)
Aspect: molecular function
Evidence codes: IBA biological aspect of ancestor; IEA electronic annotation

Genes annotated directly (5):
- DGCR8 (DGCR8 microprocessor complex subunit): enables, IEA
- MTERF4 (mitochondrial transcription termination factor 4): enables, IEA
- SH3BGRL (SH3 domain binding glutamate rich protein like): enables, IBA; IEA
- SMARCA5 (SWI/SNF related, matrix associated, actin dependent regulator of chromatin, subfamily a, member 5): enables, IEA
- TIAL1 (TIA1 cytotoxic granule associated RNA binding protein like 1): enables, IBA; IEA

Genes annotated directly: enables, IBA (9):
CSDE1 EIF3G ELAVL1 ELAVL2 ELAVL3 ELAVL4 FYTTD1 TIA1 ZC3HAV1

Further genes annotated to more specific terms (21):
- C1QBP (complement C1q binding protein)
- FMR1 (Fragile X messenger ribonucleoprotein 1)
- HNRNPA2B1 (heterogeneous nuclear ribonucleoprotein A2/B1)
- IGF2BP1 (insulin like growth factor 2 mRNA binding protein 1)
- IGF2BP2 (insulin like growth factor 2 mRNA binding protein 2)
- IGF2BP3 (insulin like growth factor 2 mRNA binding protein 3)
- PRRC2A (proline rich coiled-coil 2A)
- QKI (QKI, KH domain containing RNA binding)
- RBM33 (RNA binding motif protein 33)
- RC3H1 (ring finger and CCCH-type domains 1)
- RC3H2 (ring finger and CCCH-type domains 2)
- SRSF3 (serine and arginine rich splicing factor 3)
- THUMPD1 (THUMP domain containing 1)
- YTHDC1 (YTH N6-methyladenosine RNA binding protein C1)
- YTHDC2 (YTH N6-methyladenosine RNA binding protein C2)
- YTHDF1 (YTH N6-methyladenosine RNA binding protein F1)
- YTHDF2 (YTH N6-methyladenosine RNA binding protein F2)
- YTHDF3 (YTH N6-methyladenosine RNA binding protein F3)
- ZFP36 (ZFP36 ring finger protein)
- ZFP36L1 (ZFP36 ring finger protein like 1)
- ZFP36L2 (ZFP36 ring finger protein like 2)
